Organism: Homo sapiens
Source: miEAA, NPInter mature

microRNAs (13):
hsa-miR-1229-3p, hsa-miR-3144-3p, hsa-miR-3168, hsa-miR-141-3p, hsa-miR-200a-3p, hsa-miR-27b-3p, hsa-miR-1225-3p, hsa-miR-576-3p, hsa-miR-937-3p, hsa-miR-4323, hsa-miR-670-3p, hsa-miR-148a-3p, hsa-miR-374b-3p

microRNA set: SLC30A10
